rRNA (guanine-N7)-methylation
Xenopus laevis, Gene Ontology annotations

The addition of a methyl group to the N7 atom in the base portion of a guanine nucleotide residue in an rRNA molecule.

Identifier: GO:0070476
Parent terms: is a RNA (guanine-N7)-methylation; is a rRNA base methylation
Aspect: biological process
Evidence codes: IEA electronic annotation

Genes annotated directly (1):
- bud23.L (BUD23, rRNA methyltransferase and ribosome maturation factor L homeolog): acts upstream of or within, IEA
